Organism: Homo sapiens
Source: Probes & Drugs

Targets (6):
- LMNA (lamin A/C): biochemical pActivity 8.35
- GLA (galactosidase alpha): biochemical pActivity 4.6
- ALDH1A1 (aldehyde dehydrogenase 1 family member A1): biochemical pActivity 5.4
- KDM4E (lysine demethylase 4E): biochemical pActivity 4.85
- PMP22 (peripheral myelin protein 22): biochemical pActivity 4.07
- HSD17B10 (hydroxysteroid 17-beta dehydrogenase 10): biochemical pActivity 5.15

Compound: ISOXANTHOPTERIN
